Organism: Xenopus laevis
Source: Alliance of Genome Resources curated wild-type expression (part 6 of 6)

Genes expressed here, continued:
- spred1.L: (NF stage 32, RNA in situ) PMID:22196400; (tailbud stage, RNA in situ) PMID:15866160
- spred2.L: (NF stage 32, RNA in situ) PMID:22196400
- spred2.S (sprouty related, EVH1 domain containing 2 S homeolog): (tailbud stage, RNA in situ) PMID:15866160
- spred3.L: (NF stage 32, RNA in situ) PMID:22196400
- spry1.L: (NF stage 25, RNA in situ) PMID:19161224; (tailbud stage, RNA in situ) PMID:15866160; 3 more
- spry2.L: (NF stage 35 and 36, RNA in situ) PMID:22988910
- spry2.S: (NF stage 29 and 30, RNA in situ) PMID:22185339; (NF stage 28, RNA in situ) PMID:11331610; 8 more
- spry3.S (sprouty RTK signaling antagonist 3 S homeolog): (NF stage 32, RNA in situ) PMID:21062861; (NF stage 32, RNA in situ) PMID:24823862; 4 more
- spry4.L (sprouty RTK signaling antagonist 4 L homeolog): (NF stage 32, RNA in situ) PMID:21062861
- sqstm1.L: (NF stage 28, RNA in situ) PMID:26754771
- src.S: (NF stage 28 to 31, RNA in situ) PMID:19123139; (NF stage 28, RNA in situ) PMID:19123139
- srcap.L: (NF stage 29 and 30, RNA in situ) PMID:14729263; (NF stage 28 to 35/36, RNA in situ) PMID:14729263
- srd5a2.L: (NF stage 33 and 34, RNA in situ) PMID:27373510
- srd5a3.L: (NF stage 33 and 34, RNA in situ) PMID:27373510
- srebf2.L (sterol regulatory element binding transcription factor 2 L homeolog): (NF stage 32, RNA in situ) PMID:24155242; (NF stage 35 and 36 to 37/38, RNA in situ) PMID:24155242
- sri.S: (NF stage 29 and 30, RNA in situ) PMID:17651506
- srsf1.L (serine/arginine-rich splicing factor 1 L homeolog): (NF stage 32, RNA in situ) PMID:27396620; (NF stage 22, RNA in situ) PMID:27396620
- srsf12.L: (NF stage 25, RNA in situ) PMID:18521943; (NF stage 20, RNA in situ) PMID:18521943; 1 more
- srsf3.S: (NF stage 32, RNA in situ) PMID:18521943; (NF stage 20, RNA in situ) PMID:18521943
- ssbp2.L: (NF stage 26, RNA in situ) PMID:37794075; (NF stage 21, RNA in situ) PMID:37794075; 6 more
- ssbp3.L: (NF stage 32, RNA in situ) PMID:22196400
- ssbp4.L: (NF stage 32, RNA in situ) PMID:22196400
- st13.S: (NF stage 26 to 32, RNA in situ) PMID:28634230
- st8sia1.L: (NF stage 22, RNA in situ) PMID:18095347; (NF stage 19, RNA in situ) PMID:18095347
- stau1.L: (NF stage 32, RNA in situ) PMID:22196400
- stau2.L (staufen double-stranded RNA binding protein 2 L homeolog): (NF stage 32, RNA in situ) PMID:22196400; (NF stage 35 and 36, RNA in situ) PMID:22162130
- stau2.S: (NF stage 35 and 36, RNA in situ) PMID:22162130
- stim1.L: (NF stage 26, RNA in situ) PMID:24289807
- stk3.S: (NF stage 45, RNA in situ) PMID:23873372
- stk4.S: (NF stage 45, RNA in situ) PMID:23873372
- stmn2.L: (NF stage 20, RNA in situ) PMID:12351707
- stoml2.L: (NF stage 26 to 32, RNA in situ) PMID:28634230
- strap.L: (NF stage 29 and 30, RNA in situ) PMID:29781215; (NF stage 18, RNA in situ) PMID:29781215; 1 more
- strn.S: (NF stage 37 and 38, RNA in situ) PMID:12204251
- sufu.L: (NF stage 23, RNA in situ) PMID:21839734; (NF stage 26, RNA in situ) PMID:21839734; 1 more
- sulf1.L: (NF stage 28 to 33/34, RNA in situ) PMID:19059363; (NF stage 29 and 30 to 44, RNA in situ) PMID:18617162; 2 more
- sulf2.L: (NF stage 28 to 33/34, RNA in situ) PMID:19059363; (NF stage 28, RNA in situ) PMID:19059363; 2 more
- suz12.S: (NF stage 24, RNA in situ) PMID:19877271; (NF stage 33 and 34, RNA in situ) PMID:19877271; 5 more
- svop.L: (NF stage 19 to 32, RNA in situ) PMID:16217738; (NF stage 29 and 30, RNA in situ) PMID:16217738; 6 more
- sybu.L: (NF stage 32, RNA in situ) PMID:28096217
- sybu.S: (NF stage 33 and 34, RNA in situ) PMID:24798204
- syn1.L: (NF stage 32, RNA in situ) PMID:22196400
- syn2.L: (NF stage 32, RNA in situ) PMID:22196400
- syn3.L: (NF stage 32, RNA in situ) PMID:22196400
- syne2.L: (NF stage 23, RNA in situ) PMID:28663132; (NF stage 29 and 30, RNA in situ) PMID:28663132
- syngr1.L: (NF stage 32, RNA in situ) PMID:22196400
- syngr2.L: (NF stage 32, RNA in situ) PMID:22196400
- synj2bp.L: (NF stage 28 to 35/36, RNA in situ) PMID:15606486
- syp.L (synaptophysin L homeolog): (NF stage 32, RNA in situ) PMID:26420865
- szl.L: (NF stage 29 and 30, RNA in situ) PMID:23213419
- tab3.L: (NF stage 35 and 36, RNA in situ) PMID:12403722
- tacc1.L: (NF stage 33 and 34, RNA in situ) PMID:27559128; (NF stage 23, RNA in situ) PMID:27559128
- tacc2.L: (NF stage 23, RNA in situ) PMID:27559128; (NF stage 33 and 34, RNA in situ) PMID:27559128
- tacc3.L: (NF stage 25, RNA in situ) PMID:31031646; (NF stage 33 and 34, RNA in situ) PMID:27559128; 4 more
- tacc3.S: (NF stage 24, RNA in situ) PMID:12204251; (NF stage 17 to 23, RNA in situ) PMID:12204251
- tagln2.S: (NF stage 42, RNA in situ) PMID:21531708
- tal1.L: (NF stage 26, RNA in situ) PMID:28584091
- tal1.S: (NF stage 26, RNA in situ) PMID:11030622; (NF stage 26, RNA in situ) PMID:12421708; 11 more
- tap2.L: (NF stage 37 and 38, RNA in situ) PMID:15533822
- tbc1d24.L: (NF stage 24, RNA in situ) PMID:30154457
- tbc1d31.L: (NF stage 24 to 33/34, RNA in situ) PMID:25403746
- tbc1d32.L: (NF stage 37 and 38, RNA in situ) PMID:37768732; (NF stage 27 to 28, RNA in situ) PMID:37768732; 1 more
- tbl1xr1.L: (NF stage 32, RNA in situ) PMID:20308572
- tbr1.L: (NF stage 44 to 49, RNA in situ) PMID:15174073
- tbx1.S: (NF stage 13, RNA in situ) PMID:22354841; (NF stage 32, RNA in situ) PMID:22354841
- tbx2.L: (NF stage 31 to 37/38, RNA in situ) PMID:25446275; (NF stage 21 to 35/36, RNA in situ) PMID:21205791; 5 more
- tbx20.L: (NF stage 40, RNA in situ) PMID:16477648; (NF stage 40, RNA in situ) PMID:20460370; 4 more
- tbx3.L: (NF stage 33 and 34, RNA in situ) PMID:25886149; (NF stage 33 and 34, RNA in situ) PMID:24319661; 2 more
- tbx3.S (T-box 3 S homeolog): (NF stage 31, RNA in situ) PMID:10704879; (NF stage 28, RNA in situ) PMID:10704879
- tbx5.S: (NF stage 42, RNA in situ) PMID:15634698
- tbxt.L: (NF stage 29 and 30 to 31, RNA in situ) PMID:33322741
- tbxt.S: (NF stage 26 to 31, RNA in situ) PMID:7916680; (NF stage 29 and 30, RNA in situ) PMID:9533951; 2 more
- tcea1.L: (NF stage 32, RNA in situ) PMID:20308572
- tcf15.L: (NF stage 23, RNA in situ) PMID:15376281
- tcf3.L: (NF stage 31, RNA in situ) PMID:9739131; (NF stage 33 and 34, RNA in situ) PMID:24801179; 2 more
- tcf4.S: (NF stage 32, RNA in situ) PMID:25281935; (NF stage 33 and 34 to 35/36, RNA in situ) PMID:25156440
- tcf7.S: (NF stage 32, RNA in situ) PMID:12711535; (NF stage 32, RNA in situ) PMID:21896182; 1 more
- tcf7l1.L: (NF stage 28, RNA in situ) PMID:18687117; (NF stage 26 to 28, RNA in situ) PMID:20171202
- tcf7l2.L: (NF stage 24, RNA in situ) PMID:20171202; (NF stage 28 to 37/38, RNA in situ) PMID:20171202; 5 more
- tcp1.S: (NF stage 22 to 23, RNA in situ) PMID:26009237; (NF stage 42, RNA in situ) PMID:26009237
- tead1.S: (NF stage 27, RNA in situ) PMID:17939122; (NF stage 37 and 38, RNA in situ) PMID:17939122
- tead2.S: (NF stage 37 and 38, RNA in situ) PMID:17939122; (NF stage 33 and 34, RNA in situ) PMID:17939122; 2 more
- tenm4.L: (NF stage 21 to 28, RNA in situ) PMID:24360906; (NF stage 21, RNA in situ) PMID:24360906
- tent2.S: (NF stage 24 to 33/34, RNA in situ) PMID:25403746; (NF stage 10 to 20, RNA in situ) PMID:25403746
- tent5a.L: (NF stage 28, RNA in situ) PMID:30291163
- tes.L (testin LIM domain protein L homeolog): (NF stage 35 and 36, RNA in situ) PMID:16554046
- tet2.L (tet methylcytosine dioxygenase 2 L homeolog): (NF stage 26 to 32, RNA in situ) PMID:28634230
- tex15.L: (NF stage 21, RNA in situ) PMID:17961536; (NF stage 17 to 18, RNA in situ) PMID:17961536; 1 more
- tf.L: (NF stage 28, RNA in situ) PMID:15977180
- tf.S: (NF stage 32 to 33/34, RNA in situ) PMID:11335125
- tfap2a.L: (NF stage 28, RNA in situ) PMID:24878353; (NF stage 28, RNA in situ) PMID:31491386; 8 more
- tfap2e.L: (NF stage 35 and 36, RNA in situ) PMID:24616412; (NF stage 25, RNA in situ) PMID:24616412; 1 more
- tgfb1.L: (NF stage 35 and 36, RNA in situ) PMID:10906463; (NF stage 27, RNA in situ) PMID:10906463; 1 more
- tgfbi.L: (NF stage 16, RNA in situ) PMID:23246513; (NF stage 33 and 34, RNA in situ) PMID:23246513; 2 more
- tgif1.S: (NF stage 29 and 30, RNA in situ) PMID:18816846; (NF stage 35 and 36, RNA in situ) PMID:18816846; 2 more
- th.L: (NF stage 62, RNA in situ) PMID:18786519
- th.S: (NF stage 20, RNA in situ) PMID:18627098; (NF stage 24, RNA in situ) PMID:18627098
- thbs1.L: (NF stage 32, RNA in situ) PMID:9566958; (NF stage 26, RNA in situ) PMID:9566958; 4 more
- thbs3.L: (NF stage 26, RNA in situ) PMID:9566958; (NF stage 35 and 36, RNA in situ) PMID:9566958; 2 more
- thibz.S: (NF stage 61, RNA in situ) PMID:9806770
- thra.L: (NF stage 52, RNA in situ) PMID:19056375; (NF stage 52, RNA in situ) PMID:8186148; 1 more
- thrb.L: (NF stage 63, RNA in situ) PMID:9806769
- tia1.L: (NF stage 24 to 27, RNA in situ) PMID:16527256; (NF stage 27, RNA in situ) PMID:16527256
- tial1.L: (NF stage 27, RNA in situ) PMID:16527256
- tk1.L: (NF stage 26 to 32, RNA in situ) PMID:28634230
- tle1.S: (NF stage 28, RNA in situ) PMID:20356955; (NF stage 23, RNA in situ) PMID:20356955; 1 more
- tle2.L: (NF stage 24, RNA in situ) PMID:12204251; (NF stage 17 to 23, RNA in situ) PMID:12204251; 2 more
- tle4.S: (NF stage 13 to 21, RNA in situ) PMID:10704855; (NF stage 22 to 29/30, RNA in situ) PMID:10781959; 3 more
- tle5.S: (NF stage 22 to 32, RNA in situ) PMID:21089078; (NF stage 22, RNA in situ) PMID:10704855; 5 more
- tll2.L (tolloid like 2 L homeolog): (NF stage 22, RNA in situ) PMID:15614783
- tlx1.L (T cell leukemia homeobox 1 L homeolog): (NF stage 23, RNA in situ) PMID:9915574; (NF stage 29 and 30, RNA in situ) PMID:9915574; 8 more
- tlx3.L: (NF stage 41, RNA in situ) PMID:20581840; (NF stage 28, RNA in situ) PMID:20581840; 2 more
- tlx3.S: (NF stage 37 and 38, RNA in situ) PMID:9915574; (NF stage 24 to 25, RNA in situ) PMID:18191829; 12 more
- tmeff1.S (transmembrane protein with EGF like and two follistatin like domains 1 S homeolog): (NF stage 26, RNA in situ) PMID:12618130; (NF stage 26 to 28, RNA in situ) PMID:12618130
- tmem187.S: (NF stage 32, RNA in situ) PMID:12112470
- tmem221.S: (NF stage 22 to 44, RNA in situ) PMID:20951346
- tmem69.L: (NF stage 35 and 36, RNA in situ) PMID:21069826
- tmem79.L: (NF stage 35 and 36, RNA in situ) PMID:32924931
- tmem97.L: (NF stage 26 to 32, RNA in situ) PMID:28634230
- tmod2.L: (NF stage 28 to 32, RNA in situ) PMID:37891482
- tmod3.S: (NF stage 33 and 34, RNA in situ) PMID:25431137; (NF stage 29 and 30, RNA in situ) PMID:25431137
- tmsb4x.L: (NF stage 33 and 34, RNA in situ) PMID:7955316; (NF stage 26, RNA in situ) PMID:7955316; 2 more
- tnfaip1.L: (NF stage 32, RNA in situ) PMID:24155242; (NF stage 35 and 36 to 37/38, RNA in situ) PMID:24155242; 1 more
- top1.L: (NF stage 26 to 32, RNA in situ) PMID:28634230
- top2a.L: (NF stage 26 to 32, RNA in situ) PMID:28634230
- tp53.L: (NF stage 26 to 32, RNA in situ) PMID:28634230; (NF stage 33 and 34, RNA in situ) PMID:29478923; 1 more
- tp53bp2.L: (NF stage 26 to 32, RNA in situ) PMID:28634230
- tp63.L: (NF stage 24, RNA in situ) PMID:11287210; (NF stage 17 to 18, RNA in situ) PMID:11287210
- tpbg.S: (NF stage 31, RNA in situ) PMID:22100263; (NF stage 24, RNA in situ) PMID:22100263
- tph1.L (tryptophan hydroxylase 1 L homeolog): (NF stage 31, RNA in situ) PMID:24598162; (NF stage 32, RNA in situ) PMID:26217756; 1 more
- tph2.L: (NF stage 29 and 30, RNA in situ) PMID:24598162
- tprg1.L: (NF stage 32, RNA in situ) PMID:22196400
- tprg1l.L: (NF stage 32, RNA in situ) PMID:22196400
- tprkb.L: (NF stage 40, RNA in situ) PMID:34619372; (NF stage 35 and 36, RNA in situ) PMID:34619372; 3 more
- tpt1.L: (NF stage 43 to 66, RNA in situ) PMID:26903505
- traf4.L (TNF receptor associated factor 4 L homeolog): (NF stage 32, RNA in situ) PMID:19458200; (NF stage 1 to 32, RNA in situ) PMID:19458200
- traf6.S: (NF stage 22, RNA in situ) PMID:16023795; (NF stage 29 and 30, RNA in situ) PMID:16023795
- trh.L: (NF stage 66, RNA in situ) PMID:2513244; (NF stage 66, RNA in situ) PMID:15281077
- trhd.S: (NF stage 11 to 33/34, RNA in situ) PMID:25403746
- trhr.S: (NF stage 66, RNA in situ) PMID:15281077
- trhr2.L: (NF stage 66, RNA in situ) PMID:15281077
- trhr3.S: (NF stage 66, RNA in situ) PMID:15281077
- trib2.S: (NF stage 26, RNA in situ) PMID:15328008; (NF stage 15, RNA in situ) PMID:15328008; 1 more
- trim36.L: (NF stage 13 to 21, RNA in situ) PMID:19675128; (NF stage 28, RNA in situ) PMID:19032936
- trim7.S: (NF stage 32, RNA in situ) PMID:9524246
- trio.L: (NF stage 23, RNA in situ) PMID:30844509; (NF stage 28, RNA in situ) PMID:30844509; 2 more
- triqk.L: (NF stage 17 to 20, RNA in situ) PMID:18828657
- trpc1.L: (NF stage 25, RNA in situ) PMID:21994391; (NF stage 20 to 32, RNA in situ) PMID:21994391
- trpc2.L: (NF stage 28, RNA in situ) PMID:18721802
- trpm6.L: (NF stage 35 and 36, RNA in situ) PMID:29142255
- trpm7.L: (NF stage 28, RNA in situ) PMID:21145885; (NF stage 25, RNA in situ) PMID:21145885; 2 more
- trpv1.L: (NF stage 20, RNA in situ) PMID:30326274; (NF stage 29 and 30, RNA in situ) PMID:30326274; 2 more
- trpv2.L: (NF stage 29 and 30, RNA in situ) PMID:30326274; (NF stage 35 and 36, RNA in situ) PMID:30326274; 1 more
- tsc1.L: (NF stage 37 and 38, RNA in situ) PMID:24733901
- tsc2.L: (NF stage 37 and 38, RNA in situ) PMID:24733901; (NF stage 35 and 36, RNA in situ) PMID:24733901
- tsc22d1.L: (NF stage 32, RNA in situ) PMID:15610143; (NF stage 24, RNA in situ) PMID:15610143
- tshb.L: (NF stage 62, RNA in situ) PMID:11404476
- tshb.S: (NF stage 60 to 64, RNA in situ) PMID:14729480
- tshz1.S: (NF stage 16, RNA in situ) PMID:22399680; (NF stage 33 and 34, RNA in situ) PMID:16916510; 2 more
- tsku.L: (NF stage 23, RNA in situ) PMID:16319115
- tspan1.L: (NF stage 33 and 34, RNA in situ) PMID:29158442
- tspan5.L: (NF stage 37 and 38, RNA in situ) PMID:22940433; (NF stage 33 and 34, RNA in situ) PMID:22940433
- ttyh1.L: (NF stage 22 to 23, RNA in situ) PMID:25541457; (NF stage 19 to 20, RNA in situ) PMID:25541457; 4 more
- ttyh2.S: (NF stage 29 and 30, RNA in situ) PMID:25541457; (NF stage 33 and 34 to 35/36, RNA in situ) PMID:25541457; 1 more
- ttyh3.S: (NF stage 22 to 23, RNA in situ) PMID:25541457; (NF stage 29 and 30 to 31, RNA in situ) PMID:25541457; 4 more
- tuba1c.L: (NF stage 32, RNA in situ) PMID:21084603
- tuba1cl.3.L: (NF stage 29 and 30, RNA in situ) PMID:15763213
- tuba4a.L: (NF stage 47 to 48, RNA in situ) PMID:29218708; (NF stage 35 and 36, RNA in situ) PMID:24072710; 2 more
- tuba8.S: (NF stage 35 and 36 to 41, RNA in situ) PMID:24691552
- tubal3.L: (NF stage 47 to 48, RNA in situ) PMID:29218708
- tubb.L: (NF stage 20 to 22, RNA in situ) PMID:10559482; (NF stage 14 to 25, RNA in situ) PMID:15115752
- tubb2b.L: (NF stage 14 to 16, RNA in situ) PMID:12385752; (NF stage 14 to 16, RNA in situ) PMID:28947179; 56 more
- tubb2b.S: (NF stage 14 to 33/34, RNA in situ) PMID:16752377; (NF stage 14, RNA in situ) PMID:18992330; 143 more
- tubg1.L: (NF stage 35 and 36, RNA in situ) PMID:37768732
- twist1.L: (NF stage 28, RNA in situ) PMID:31813957; (NF stage 26 to 27, RNA in situ) PMID:27002171
- twist1.S: (NF stage 35 and 36, RNA in situ) PMID:19004858; (NF stage 23 to 24, RNA in situ) PMID:8305705; 2 more
- twsg1.S: (NF stage 27, RNA in situ) PMID:15005575; (NF stage 33 and 34, RNA in situ) PMID:15005575
- twsg2.S: (NF stage 33 and 34, RNA in situ) PMID:15005575; (NF stage 27, RNA in situ) PMID:15005575
- tyro3.L: (NF stage 40, RNA in situ) PMID:12034491
- ubc.L: (NF stage 32, RNA in situ) PMID:21084603
- ube2c.S: (NF stage 26 to 32, RNA in situ) PMID:28634230
- ube2d4.L: (NF stage 35 and 36, RNA in situ) PMID:18021256
- ube2i.L: (NF stage 41, RNA in situ) PMID:20801111; (NF stage 32, RNA in situ) PMID:20801111; 1 more
- ubtf.L (upstream binding transcription factor L homeolog): (NF stage 25 to 26, RNA in situ) PMID:35041640; (NF stage 33 and 34, RNA in situ) PMID:35041640; 1 more
- uckl1.L: (NF stage 20, RNA in situ) PMID:21069826; (NF stage 32 to 37/38, RNA in situ) PMID:21069826
- unc5b.L: (NF stage 19, RNA in situ) PMID:12351179; (NF stage 35 and 36, RNA in situ) PMID:12351179; 2 more
- uncx.S: (NF stage 24 to 33/34, RNA in situ) PMID:25403746; (NF stage 10 to 20, RNA in situ) PMID:25403746
- usf1.S: (NF stage 33 and 34, RNA in situ) PMID:18585979; (NF stage 25 to 33/34, RNA in situ) PMID:18585979; 1 more
- usf2.S: (NF stage 25, RNA in situ) PMID:18585979; (NF stage 33 and 34, RNA in situ) PMID:18585979
- usp39.L: (NF stage 26 to 32, RNA in situ) PMID:28634230
- usp53.L: (NF stage 32, RNA in situ) PMID:22196400
- usp54.L: (NF stage 32, RNA in situ) PMID:22196400
- usp7.S (ubiquitin specific peptidase 7 (herpes virus-associated) S homeolog): (NF stage 26 to 32, RNA in situ) PMID:28634230
- utp15.L: (NF stage 22, RNA in situ) PMID:16281171
- uts2b.L: (NF stage 50 to 55, RNA in situ) PMID:25658845; (NF stage 24 to 51, RNA in situ) PMID:25658845; 6 more
- vamp2.S: (NF stage 35 and 36, RNA in situ) PMID:10964470; (NF stage 25, RNA in situ) PMID:10964470; 1 more
- vangl1.L: (NF stage 35 and 36, RNA in situ) PMID:22028899; (NF stage 25, RNA in situ) PMID:22028899
- vangl2.L: (NF stage 19 to 24, RNA in situ) PMID:12074560; (NF stage 28, RNA in situ) PMID:12074560
- vav2.S: (NF stage 26 to 32, RNA in situ) PMID:28634230
- vax1.L: (NF stage 33 and 34, RNA in situ) PMID:25886149; (NF stage 33 and 34, RNA in situ) PMID:27555585; 8 more
- vax1.S (ventral anterior homeobox 1 S homeolog): (NF stage 33 and 34, RNA in situ) PMID:10601036; (NF stage 33 and 34, RNA in situ) PMID:9636075; 2 more
- vax2.L: (NF stage 29 and 30, RNA in situ) PMID:11118895; (adult frog stage, RNA in situ) PMID:18942138; 8 more
- vcan.L: (NF stage 18, RNA in situ) PMID:18956330; (NF stage 16, RNA in situ) PMID:18956330; 2 more
- vegfa.L (vascular endothelial growth factor A L homeolog): (NF stage 21, RNA in situ) PMID:9286596; (NF stage 26, RNA in situ) PMID:9286596
- vegt.L: (NF stage 23, RNA in situ) PMID:9012531; (NF stage 31, RNA in situ) PMID:9012531
- ventx1.2.S: (NF stage 29 and 30, RNA in situ) PMID:9831640
- ventx2.2.L: (NF stage 14, RNA in situ) PMID:26004508
- ventx2.L: (NF stage 25, RNA in situ) PMID:8626010; (NF stage 29 and 30, RNA in situ) PMID:9831640
- ventx2.S: (NF stage 35 and 36, RNA in situ) PMID:10330491
- vgll2.L: (NF stage 37 and 38, RNA in situ) PMID:20712000
- vgll3.L: (NF stage 15 to 24, RNA in situ) PMID:20712000; (NF stage 24, RNA in situ) PMID:20712000; 3 more
- vgll4.L: (NF stage 33 and 34, RNA in situ) PMID:20712000; (NF stage 12 to 24, RNA in situ) PMID:25354458
- vill.S: (NF stage 20 to 24, RNA in situ) PMID:21069826
- vim.L: (NF stage 40, RNA in situ) PMID:22110059; (NF stage 33 and 34, RNA in situ) PMID:19097195; 4 more
- vps26a.L: (NF stage 32, RNA in situ) PMID:22196400
- vps26b.L: (NF stage 32, RNA in situ) PMID:22196400
- vsx1.L: (NF stage 31, RNA in situ) PMID:19059393
- vwc2l.2.L: (NF stage 29 and 30, RNA in situ) PMID:15614765
- vwf.L: (NF stage 26 to 27, RNA in situ) PMID:23637333
- vxn.L: (NF stage 18, RNA in situ) PMID:16112102; (NF stage 19, RNA in situ) PMID:29518376; 4 more
- washc2c.L: (NF stage 35 and 36, RNA in situ) PMID:18094028
- wbp11.L: (NF stage 18, RNA in situ) PMID:25209246
- wbp11.S (WW domain binding protein 11 S homeolog): (NF stage 29 and 30, RNA in situ) PMID:25209246; (NF stage 22, RNA in situ) PMID:25209246
- wbp2nl.L: (NF stage 35 and 36 to 37/38, RNA in situ) PMID:24155242
- wdr54.L: (NF stage 28, RNA in situ) PMID:15977180; (NF stage 33 and 34, RNA in situ) PMID:15977180
- wif1.L: (NF stage 22 to 28, RNA in situ) PMID:28432217
- wls.L: (NF stage 9 to 32, RNA in situ) PMID:19223472
- wnk2.L: (NF stage 32, RNA in situ) PMID:28096217
- wnt1.L: (NF stage 17, RNA in situ) PMID:20171202; (NF stage 17, RNA in situ) PMID:29672592; 15 more
- wnt10a.L: (NF stage 25, RNA in situ) PMID:22028899
- wnt10b.S: (NF stage 25, RNA in situ) PMID:22028899; (NF stage 35 and 36, RNA in situ) PMID:22028899
- wnt11.L: (NF stage 28, RNA in situ) PMID:28432217
- wnt11.S: (NF stage 27, RNA in situ) PMID:17240368; (NF stage 29 and 30 to 31, RNA in situ) PMID:19660447; 8 more
- wnt11b.L: (NF stage 29 and 30, RNA in situ) PMID:29101100; (NF stage 25, RNA in situ) PMID:29101100
- wnt2.L: (NF stage 35 and 36, RNA in situ) PMID:27320915
- wnt2b.L (Wnt family member 2B L homeolog): (NF stage 23 to 25, RNA in situ) PMID:27320915; (NF stage 35 and 36, RNA in situ) PMID:22791896; 10 more
- wnt3a.S: (NF stage 31, RNA in situ) PMID:8416844; (NF stage 27, RNA in situ) PMID:25619400; 10 more
- wnt4.L: (NF stage 32, RNA in situ) PMID:10535314; (NF stage 32, RNA in situ) PMID:12142017; 18 more
- wnt6.S: (NF stage 25, RNA in situ) PMID:22028899
- wnt7a.S: (NF stage 25, RNA in situ) PMID:22028899
- wnt8a.L: (NF stage 13, RNA in situ) PMID:19623617; (NF stage 17 to 18, RNA in situ) PMID:18831968; 1 more
- wnt8b.S: (NF stage 17, RNA in situ) PMID:16892174; (NF stage 18, RNA in situ) PMID:16892174; 3 more
- wt1.S: (NF stage 27, RNA in situ) PMID:11923205
- wwtr1.L (WW domain containing transcription regulator 1 L homeolog): (NF stage 32, RNA in situ) PMID:28096217
- xa-1.L: (NF stage 18, RNA in situ) PMID:8850563
- XB22041735.L: (NF stage 18 to 29/30, RNA in situ) PMID:9831640; (NF stage 26, RNA in situ) PMID:29709598
- XB5768883.L (uncharacterized XB5768883 L homeolog): (NF stage 24, RNA in situ) PMID:30311321; (NF stage 33 and 34, RNA in situ) PMID:30311321
- XB5802829.S: (NF stage 29 and 30, RNA in situ) PMID:7585965
- XB5850668.L: (NF stage 24 to 33/34, RNA in situ) PMID:25403746; (NF stage 10 to 20, RNA in situ) PMID:25403746
- XB5904899.L: (NF stage 32, RNA in situ) PMID:25690332
- xbp1.L: (NF stage 28, RNA in situ) PMID:33098302
- xnf7.L: (NF stage 26, RNA in situ) PMID:1936552; (NF stage 26, RNA in situ) PMID:8541218
- xpo1.S: (NF stage 26 to 32, RNA in situ) PMID:28634230
- xxylt1.S: (NF stage 10 to 20, RNA in situ) PMID:25403746; (NF stage 24 to 33/34, RNA in situ) PMID:25403746
- yes1.L: (NF stage 28 to 31, RNA in situ) PMID:19123139; (NF stage 31, RNA in situ) PMID:19123139; 1 more
- ywhab.L: (NF stage 40, RNA in situ) PMID:16607644; (NF stage 25, RNA in situ) PMID:16607644
- ywhae.S (tyrosine 3-monooxygenase/tryptophan 5-monooxygenase activation protein epsilon S homeolog): (NF stage 40, RNA in situ) PMID:16607644; (NF stage 25, RNA in situ) PMID:16607644
- ywhag.L: (NF stage 40, RNA in situ) PMID:16607644
- ywhaq.L: (NF stage 27, RNA in situ) PMID:12930777
- ywhaq.S: (NF stage 40, RNA in situ) PMID:16607644; (NF stage 25, RNA in situ) PMID:16607644
- ywhaz.L: (NF stage 35 and 36 to 45, RNA in situ) PMID:9197545
- ywhaz.S: (NF stage 25, RNA in situ) PMID:16607644; (NF stage 40, RNA in situ) PMID:21780304; 1 more
- yy1.L: (NF stage 26 to 32, RNA in situ) PMID:28634230
- zbtb14.L (zinc finger and BTB domain containing 14 L homeolog): (NF stage 19 to 20, RNA in situ) PMID:29664133
- zbtb26.L: (NF stage 37 and 38, RNA in situ) PMID:34946811; (NF stage 32, RNA in situ) PMID:34946811; 3 more
- zbtb33.S: (NF stage 22, RNA in situ) PMID:19158185; (NF stage 37 and 38, RNA in situ) PMID:19158185
- zbtb42.L (zinc finger and BTB domain containing 42 L homeolog): (NF stage 22 to 23, RNA in situ) PMID:18007592
- zc3h15.L: (NF stage 32, RNA in situ) PMID:15676025
- zc4h2.L: (NF stage 27, RNA in situ) PMID:28814648
- zeb1.L: (NF stage 13 to 44, RNA in situ) PMID:16518800; (NF stage 26 to 32, RNA in situ) PMID:28634230
- zeb2.L: (NF stage 26, RNA in situ) PMID:10777695; (NF stage 28, RNA in situ) PMID:18182442; 1 more
- zeb2.S: (NF stage 15 to 20, RNA in situ) PMID:28634230; (NF stage 37 and 38, RNA in situ) PMID:10842070; 7 more
- zfand3.S: (NF stage 29 and 30, RNA in situ) PMID:20503379
- zfand6.S: (NF stage 32, RNA in situ) PMID:24623074
- zfp36.L: (NF stage 26, RNA in situ) PMID:26154316; (NF stage 20, RNA in situ) PMID:26154316
- zfp36l1.L: (NF stage 27 to 28, RNA in situ) PMID:18418350; (NF stage 35 and 36, RNA in situ) PMID:23342169; 3 more
- zfp36l2.S: (NF stage 35 and 36, RNA in situ) PMID:23342169; (NF stage 28, RNA in situ) PMID:23342169
- zfpm1.L (zinc finger protein, FOG family member 1 L homeolog): (NF stage 27, RNA in situ) PMID:10769228; (NF stage 33 and 34 to 37/38, RNA in situ) PMID:10769228; 1 more
- zic1.S: (NF stage 19 to 23, RNA in situ) PMID:16871625; (NF stage 29 and 30, RNA in situ) PMID:9655809; 9 more
- zic2.L: (NF stage 23, RNA in situ) PMID:16871625; (NF stage 19 to 23, RNA in situ) PMID:16871625; 6 more
- zic3.S: (NF stage 27, RNA in situ) PMID:9342348; (NF stage 35 and 36, RNA in situ) PMID:9342348; 7 more
- zic4.L: (NF stage 26, RNA in situ) PMID:16871625; (NF stage 19 to 23, RNA in situ) PMID:16871625; 1 more
- zic5.S: (NF stage 11.5 to 13, RNA in situ) PMID:11091076; (NF stage 33 and 34, RNA in situ) PMID:16871625; 3 more
- zmym2.L (zinc finger MYM-type containing 2 L homeolog): (NF stage 32, RNA in situ) PMID:22196400; (NF stage 20 to 21, RNA in situ) PMID:21089078
- zmym3.L: (NF stage 32, RNA in situ) PMID:22196400
- znf326.S: (NF stage 24, RNA in situ) PMID:12204251; (NF stage 17 to 23, RNA in situ) PMID:12204251
- znf367.L: (NF stage 20, RNA in situ) PMID:30087422; (NF stage 40, RNA in situ) PMID:30087422
- znf423.L: (NF stage 28, RNA in situ) PMID:10660046; (NF stage 28, RNA in situ) PMID:20547764; 2 more
- znf703.L: (NF stage 18 to 25, RNA in situ) PMID:29086464
- znf703.S: (NF stage 25, RNA in situ) PMID:29086464; (NF stage 16, RNA in situ) PMID:29086464; 2 more
- znrf3.L: (NF stage 32, RNA in situ) PMID:33149137
- zswim4.S: (NF stage 29 and 30 to 33/34, RNA in situ) PMID:27389986; (NF stage 26, RNA in situ) PMID:27389986; 1 more
- zyx.L: (NF stage 27, RNA in situ) PMID:23685334; (NF stage 26, RNA in situ) PMID:18297730

Further genes annotated to more specific terms (234):
acan.L, actc1.L, adgra2.L, adprhl1.L, adrm1.S, agr2.L, aldh1a1.L, angptl4.L, anos1.L, anos1.S, arid3a.L, arl13b.L, arr3.L, aspn.L, atf5.L, atoh7.L, axin2l.L, bambi.L, best2.L, bmp4.S, bmp5.L, bsx.L, btg2.S, cacna1f.L, calb2.L,
calb2.S, cap2.L, cdc20.L, cdc25a.S, cdkn1a.L, celf1.S, cfd.L, cfi.L, cldn19.S, cltrn.L, cmtm5.L, cndp2.S, cnfn.L, crx.L, crx.S, cryaa.S, cryba1.L, crybb1.S, cryga.9.L, crygdl.30.L, crygn.L, csnk1d.L, csnk1e.L, ctsb.S, cxcl14.L,
dbn1.S, dock1.L, edn2.L, ednra.L, ednra.S, efnb3.L, egln2.L, elmo1.L, entpd1.L, entpd7.L, ephx2.L, epn2.S, etv2.L, ezr.L, fabp7.L, fbxo3.S, fbxo33.L, fbxo46.L, flvcr2.L, fosb.L, foxc1.L, foxc2.S, foxe3.L, foxf2.L, foxj1.2.L,
foxo3.L, frg1.L, fth1.L, furin.L, fxr1.S, fzd5.S, gabra5.L, gadd45a.S, gdf6.L, gipc2.S, glul.S, gnat1.L, gnb3.L, gnb3.S, golm1.L, got1.S, gpr84.S, grina.L, gsk3b.L, hap1.L, has2.S, has3.S, hdac1.S, hes5.2.L, hesx1.S,
hipk1.L, hnf1a.L, hoxb8.L, idh2.L, idh2.S, igf1r.S, ihh.L, jup.L, kcnj2.L, kdelr2.L, kdm6a.S, kit.L, klf17.L, krt12.4.L, lgals9.L, lmnb1.L, lmnb2.S, lmo4.S, lrrc1.L, lyl1.L, marveld3.L, matn1.L, mef2d.S, mmp1.S, mmp11.L,
msx2.L, myo1d.L, myos.L, neb.L, neil3.L, nipsnap1.L, nkx3-2.L, nkx3-2.S, notch2.S, notum.L, nppa.L, nrbp2.L, nrl.L, nrl.S, obp.S, omp.L, omp.S, opn1lw.L, opn4.L, pacsin3.S, pax9.L, paxbp1.S, pcdh8l.S, pcgf2.S, pcsk5.S,
pdx1.L, pdx1.S, pdzk1ip1.S, pecam1.L, phip.L, pknox1.L, plk4.L, pmel.S, ppp2r5e.S, prdm1.L, prickle3.L, prpf39.L, ptbp1.S, ptp4a3.L, pym1.L, rad21.L, raf1.S, rax2.S, rbp3.L, rbp4l.L, rbpms.L, rcsd1.L, rdh16.L, rho.L, rhoa.L,
rnf128.L, rock1.L, rpe65.L, s100z.L, sag.L, sag.S, satb2.S, satpb.L, scp2.L, sdcbp.L, sdha.L, sema4b.S, siah2.L, sin3a.S, six4.L, slc19a2.S, slc24a5.L, slc25a17.L, slc2a1.L, slc6a9.L, smurf1.L, snai2.S, sobp.L, sp1.L, sri.L,
ssr3.S, stat3.2.L, stat5b.S, taf1b.L, taf9b.S, tbx1.L, tbx5.L, tbx6.L, tbx6r.L, tcf21.L, tcp1.L, tnni2.S, tnni3.L, tob2.L, tpmt.L, triobp.L, trpv4.L, tspan3.S, tspan4.S, tspan7.L, tsr2.L, v2rb-1.L, v2rc1.S, vdac1.S, wee2.L,
wnt5a.L, wnt5b.S, wnt7b.L, wnt9a.L, XB5937757.L, xv2r1.L, yap1.S, ywhah.L, zbtb11.S

Structure: nervous system
Anatomical system that has as its parts the brain and spinal cord, nerves, ganglia, and parts of the receptor organs and that receives and interprets stimuli and transmits impulses to the effector organs.
Identifier: XAO:0000177
Parent terms: is a anatomical system
Child terms with annotated genes: sensory system (1619)
